Organism: Homo sapiens
Source: ChEA3 tissue library, liver
Content: genes co-expressed with the factor in samples of this tissue

Co-expressed genes (300):
TRIM47, UCKL1, TMUB1, SAMD10, ABCD1, CAPN10, SAC3D1, B3GAT3, ZNF787, SGTA, TRMT61A, RNPEPL1, NFKBIL1, MAP3K11, SHARPIN, RALY, THAP4, MRPL38, NCLN, FAAP100, NSMF, GHDC, TRABD, RPLP1, MRPL12,
ZNF219, CCDC137, PCED1A, CEP131, TBL3, CTSD, PLOD3, DDRGK1, RTKN, MZT2A, STX10, PRPF6, BRAT1, PGLS, MRPL4, CLN6, HDAC10, DOHH, POLRMT, CCDC124, MIF, TMEM198, NOC4L, RNH1, LYPLA2,
ENTPD6, SCAND1, MIB2, YDJC, PIDD1, MEN1, MZT2B, DUS1L, SMYD5, BOP1, RNF208, ARHGDIA, BICDL1, C1orf35, CDC42EP1, OGFR, SCAMP3, RAB40C, CLCN7, CSNK2B, AJM1, RPLP2, ZFPL1, EIF3G, PWWP2B,
AKT1S1, ESS2, GLMP, RBM42, ADISSP, FAU, COMTD1, RNF31, MED15, GAA, PUF60, HDAC11, RABEP2, IMP4, ALDH16A1, TBC1D22A, SRM, NOXA1, WDR18, C1orf159, WDR46, HGH1, IDH3G, OGFOD3, IDH3B,
MED16, PPP1R37, TOP1MT, GSDMD, LMF2, GNB1L, TOM1, ITPA, ESRRA, PPP1R16A, SNRPB, TMEM115, WDR13, PTGES2, CHST13, PFDN2, RPP21, SLC66A1, EHMT2, LRP3, BTBD2, THAP7, RNF126, ZNF444, PPP4C,
MGRN1, ZNF408, AP5Z1, HRAS, C6orf136, SOX12, IRF2BP1, TMEM259, DHX34, LTBR, TAFAZZIN, RPS16, ZNF672, GTPBP6, PCBP4, GPS1, NECAB3, TELO2, CAPN15, ALG12, STK25, BRMS1, FASTK, TRMT2A, SCO2,
RRP9, TMEM150B, COPE, XAB2, RANGAP1, GAL3ST1, TRIB3, QTRT1, GTPBP3, HSF1, ARFRP1, GMPPA, VAC14, SLC35H1, RELL2, ZNF512B, MVB12A, ANO7, GPAA1, ITPK1, PHETA1, GLI4, ZC3H3, FGFR4, SF3B4,
ADCK5, ZNF296, AIFM2, SLC12A9, ZNF580, DVL1, TMEM161A, SCAMP4, VARS1, RPL28, DEAF1, TSNARE1, LRSAM1, ZNF668, RPS5, RFNG, LSM7, FLOT1, GSS, GATD1, RPS21, HM13, REPIN1, VARS2, COASY,
NT5C, CCDC22, BRF1, E4F1, MBD3, KIAA2013, IL22RA1, NAALADL1, ALS2CL, SNX15, SPATA2L, TAB1, TUBGCP2, RHOT2, MRM1, CORO1B, ADRM1, TRMT1, ACTR1B, TMEM101, NDUFS8, HSPB1, SH3GL1P3, RNF187, MAF1,
SLC25A22, HS1BP3, MVP, MTG2, ABCB8, MRPL2, CC2D1A, ABHD16B, ZFTRAF1, MLST8, CARD10, SIRT6, MRPS26, CHMP4B, SLC39A1, EPN1, SCRIB, ABHD8, ZNF444P1, MRPL28, PAK4, SLC38A10, LEMD2, CYC1, CPNE1,
ARF5, DUS3L, EEF1D, CPTP, ZNF775, ENTREP3, DPH2, SLC25A6, ENTPD2, FAM174C, UBL7, THEM6, HIP1R, PSMD4, RTEL1, FAM3A, PIAS4, ANKRD16, RPS28, RAB5C, ZNF768, RHBDD3, MRPS34, IPO13, C11orf68,
APBA3, DPM3, TIGD5, DDX49, ZNF428, SNTA1, ZNF696, NAA10, FBRSL1, DDX54, SARS2, MON1A, PYGO2, NDUFA11, GGA1, FBXL6, NALF2, CHLSN, AGAP3, FBXW5, C19orf47, INTS11, ZNF865, FBXL15, IPO4

Transcription factor: RBCK1 (RANBP2-type and C3HC4-type zinc finger containing 1)
